Organism: Drosophila melanogaster
Source: Alliance of Genome Resources disease annotations
Evidence codes: IEA electronic annotation

Associated genes (6):
- CG43366 (uncharacterized protein): implicated via orthology, IEA based on SERPINF1 (Hsa)
- Ddr (Discoidin domain receptor): implicated via orthology, IEA based on DDR2 (Hsa)
- if (inflated): implicated via orthology, IEA based on Itgav (Rno)
- Pvr (PDGF- and VEGF-receptor related): implicated via orthology, IEA based on Flt1 (Rno)
- smal (smoke alarm): implicated via orthology, IEA based on DDR2 (Hsa)
- Spn85F (Serpin 85F): implicated via orthology, IEA based on SERPINF1 (Hsa)

Disease: corneal neovascularization
New blood vessels originating from the corneal veins and extending from the limbus into the adjacent CORNEAL STROMA. Neovascularization in the superficial and/or deep corneal stroma is a sequel to numerous inflammatory diseases of the ocular anterior segment, such as TRACHOMA, viral interstitial KERATITIS, microbial KERATOCONJUNCTIVITIS, and the immune response elicited by CORNEAL TRANSPLANTATION.
Identifier: DOID:11382
Synonyms: Corneal Angiogenesis; Corneal Neovascularizations
Parent terms: is a corneal disease; is a keratitis; is a Ocular Neovascularization
